# abdominal obesity-metabolic syndrome 4

Organism: Danio rerio
Source: Alliance of Genome Resources disease annotations
Evidence codes: IEA electronic annotation

An abdominal obesity-metabolic syndrome that is characterized by obesity, hypertension, and early-onset coronary artery disease and that has material basis in heterozygous mutation in the CELA2A gene on chromosome 1p36.

Associated genes (1):
- ela2l (elastase 2 like): implicated via orthology, IEA based on CELA2A (Hsa)

Identifier: DOID:0080945
Synonyms: AOMS4
Parent terms: is a abdominal obesity-metabolic syndrome
